Organism: Mus musculus
Source: CellMarker 2.0
Tissue: Bone marrow
Condition: normal

Marker genes (8):
- Adgre1 (adhesion G protein-coupled receptor E1): reported as F4/80; review (PMID 31402908)
- Fcgr1 (Fc receptor, IgG, high affinity I): reported as CD64; review (PMID 31402908)
- FcεRI: review (PMID 31402908)
- H2 (histocompatibility-2, MHC): review (PMID 31402908)
- Itgam (integrin alpha M): review (PMID 31402908)
- Itgax (integrin alpha X): review (PMID 31402908)
- Ly6c1 (lymphocyte antigen 6 family member C1): review (PMID 31402908)
- SIRPα: review (PMID 31402908)

Cell type: Monocyte-derived dendritic cell, Bone marrow
Cell Ontology: CL:0011031
Papers: Tuning the Tumor Myeloid Microenvironment to Fight Cancer. Frontiers in immunology 2019 (PMID 31402908)
